Organism: Saccharomyces cerevisiae S288C
Source: Saccharomyces Genome Database phenotype annotations

Genes whose perturbation gives this phenotype (140):
- AGC1 (citrin): null, heterozygous diploid, systematic mutation set PMID:24360837
- EMP46 (Emp46p): null, heterozygous diploid, systematic mutation set PMID:14718172
- MIY3 (Miy3p): null, heterozygous diploid, systematic mutation set PMID:14718172
- PDR16 (phosphatidylinositol transporter): null, heterozygous diploid, systematic mutation set PMID:14718172; null, heterozygous diploid, systematic mutation set PMID:24360837; null, homozygous diploid, systematic mutation set PMID:24360837
- NCP1 (NADPH--hemoprotein reductase): null, heterozygous diploid, systematic mutation set PMID:24360837
- VPS74 (Vps74p): null, heterozygous diploid, systematic mutation set PMID:14718172
- ELC1 (elongin C): null, heterozygous diploid, systematic mutation set PMID:14718172
- MLC2 (Mlc2p): null, heterozygous diploid, systematic mutation set PMID:14718172
- MRPL35 (mitochondrial 54S ribosomal protein mL38 MRPL35): null, heterozygous diploid, systematic mutation set PMID:24360837
- TIM13 (protein translocase subunit TIM13): null, heterozygous diploid, systematic mutation set PMID:14718172
- GDS1 (Gds1p): null, heterozygous diploid, systematic mutation set PMID:14718172
- DPC25 (Dpc25p): null, heterozygous diploid, systematic mutation set PMID:14718172
- HSP10 (Hsp10p): null, heterozygous diploid, systematic mutation set PMID:14718172
- IRS4 (Irs4p): null, heterozygous diploid, systematic mutation set PMID:24360837
- RIO2 (protein kinase RIO2): null, heterozygous diploid, systematic mutation set PMID:14718172
- PSP2 (Psp2p): null, heterozygous diploid, systematic mutation set PMID:24360837
- FYV7 (Fyv7p): null, heterozygous diploid, systematic mutation set PMID:14718172
- RPT5 (proteasome regulatory particle base subunit RPT5): null, heterozygous diploid, systematic mutation set PMID:14718172
- YDR290W: null, heterozygous diploid, systematic mutation set PMID:24360837
- RRT5 (Rrt5p): null, heterozygous diploid, systematic mutation set PMID:14718172
- FPK1 (serine/threonine protein kinase FPK1): null, heterozygous diploid, systematic mutation set PMID:24360837
- TAF12 (Taf12p): null, heterozygous diploid, systematic mutation set PMID:24360837
- MEF1 (Mef1p): null, heterozygous diploid, systematic mutation set PMID:14718172
- TRE1 (Tre1p): null, heterozygous diploid, systematic mutation set PMID:24360837
- ESF1 (pre-rRNA-processing protein ESF1): null, heterozygous diploid, systematic mutation set PMID:14718172
- STU2 (Stu2p): null, heterozygous diploid, systematic mutation set PMID:14718172
- DDE1 (Dde1p): null, homozygous diploid, systematic mutation set PMID:24360837
- TDA10 (putative ATP-dependent kinase): null, heterozygous diploid, systematic mutation set PMID:24360837
- FRT1 (Frt1p): null, heterozygous diploid, systematic mutation set PMID:14718172
- MRP51 (mitochondrial 37S ribosomal protein bS1m MRP51): null, heterozygous diploid, systematic mutation set PMID:14718172
- PRP46 (mRNA splicing protein PRP46): null, heterozygous diploid, systematic mutation set PMID:14718172; null, heterozygous diploid, systematic mutation set PMID:24360837
- NFG1 (Nfg1p): null, heterozygous diploid, systematic mutation set PMID:14718172
- YOR385W (uncharacterized protein): null, heterozygous diploid, systematic mutation set PMID:14718172
- CBF2 (Cbf2p): null, heterozygous diploid, systematic mutation set PMID:14718172
- RET3 (coatomer subunit zeta): null, heterozygous diploid, systematic mutation set PMID:14718172
- SEI1 (seipin): null, heterozygous diploid, systematic mutation set PMID:14718172
- YOR331C: null, heterozygous diploid, systematic mutation set PMID:24360837
- ALP1 (arginine permease ALP1): null, heterozygous diploid, systematic mutation set PMID:14718172
- ELA1 (elongin A): null, heterozygous diploid, systematic mutation set PMID:24360837
- YLR046C (uncharacterized protein): null, heterozygous diploid, systematic mutation set PMID:14718172
- PDE2 (3',5'-cyclic-nucleotide phosphodiesterase PDE2): null, heterozygous diploid, systematic mutation set PMID:14718172
- YPL142C: null, heterozygous diploid, systematic mutation set PMID:14718172
- BPT1 (ATP-binding cassette bilirubin transporter BPT1): null, heterozygous diploid, systematic mutation set PMID:14718172
- PRP42 (mRNA splicing protein PRP42): null, heterozygous diploid, systematic mutation set PMID:14718172
- PET20 (Pet20p): null, heterozygous diploid, systematic mutation set PMID:14718172
- ABD1 (mRNA (guanine-N7)-methyltransferase): null, heterozygous diploid, systematic mutation set PMID:14718172
- DDP1 (polyphosphatase DDP1): null, heterozygous diploid, systematic mutation set PMID:14718172
- BUD14 (protein phosphatase regulator BUD14): null, heterozygous diploid, systematic mutation set PMID:14718172
- AAD14 (putative aryl-alcohol dehydrogenase): null, heterozygous diploid, systematic mutation set PMID:14718172
- FUN19 (Fun19p): null, heterozygous diploid, systematic mutation set PMID:14718172
- DAM1 (Dam1p): null, heterozygous diploid, systematic mutation set PMID:14718172
- ALG2 (GDP-Man:Man(1)GlcNAc(2)-PP-dolichol alpha-1,3-mannosyltransferase): null, heterozygous diploid, systematic mutation set PMID:14718172
- BMH1 (14-3-3 family protein BMH1): null, heterozygous diploid, systematic mutation set PMID:24360837
- YOR131C (putative haloacid dehalogenase-like hydrolase): null, heterozygous diploid, systematic mutation set PMID:24360837
- PDR5 (ATP-binding cassette multidrug transporter PDR5): null, heterozygous diploid, systematic mutation set PMID:14718172; null, classical genetics PMID:21034832; reduction of function, classical genetics PMID:21034832; 1 more
- SSE1 (adenyl-nucleotide exchange factor SSE1): null, heterozygous diploid, systematic mutation set PMID:24360837
- HOF1 (formin-binding protein HOF1): null, heterozygous diploid, systematic mutation set PMID:14718172
- SRB4 (Srb4p): null, heterozygous diploid, systematic mutation set PMID:14718172
- RSR1 (Ras family GTPase RSR1): null, heterozygous diploid, systematic mutation set PMID:14718172
- TVP18 (Tvp18p): null, homozygous diploid, systematic mutation set PMID:24360837
- SAM4 (S-adenosylmethionine-homocysteine S-methyltransferase SAM4): null, heterozygous diploid, systematic mutation set PMID:14718172
- RDL1 (thiosulfate sulfurtransferase RDL1): null, heterozygous diploid, systematic mutation set PMID:14718172
- TFB6 (TFIIH complex subunit TFB6): null, heterozygous diploid, systematic mutation set PMID:14718172
- PGD1 (Pgd1p): null, heterozygous diploid, systematic mutation set PMID:14718172
- TNA1 (Tna1p): null, heterozygous diploid, systematic mutation set PMID:14718172
- YOR379C: null, heterozygous diploid, systematic mutation set PMID:24360837
- SLM6 (Slm6p): null, heterozygous diploid, systematic mutation set PMID:14718172
- YGL069C: null, heterozygous diploid, systematic mutation set PMID:14718172
- MUM3 (Mum3p): null, heterozygous diploid, systematic mutation set PMID:14718172
- PRT1 (translation initiation factor eIF3 core subunit b): null, heterozygous diploid, systematic mutation set PMID:14718172
- NPL3 (mRNA-binding protein NPL3): null, heterozygous diploid, systematic mutation set PMID:14718172
- NRP1 (Nrp1p): null, heterozygous diploid, systematic mutation set PMID:24360837
- OST2 (dolichyl-diphosphooligosaccharide-protein glycotransferase): null, heterozygous diploid, systematic mutation set PMID:14718172
- YOR325W: null, heterozygous diploid, systematic mutation set PMID:24360837
- RPL7B (60S ribosomal protein uL30 RPL7B): null, heterozygous diploid, systematic mutation set PMID:14718172
- EFT2 (elongation factor 2): null, heterozygous diploid, systematic mutation set PMID:14718172
- FAS1 (tetrafunctional fatty acid synthase subunit FAS1): null, heterozygous diploid, systematic mutation set PMID:14718172
- BRE5 (Bre5p): null, heterozygous diploid, systematic mutation set PMID:24360837
- MRX4 (Mrx4p): null, heterozygous diploid, systematic mutation set PMID:14718172
- KCC4 (serine/threonine protein kinase): null, heterozygous diploid, systematic mutation set PMID:14718172
- YEN1 (crossover junction endodeoxyribonuclease): null, heterozygous diploid, systematic mutation set PMID:14718172
- YOR345C: null, heterozygous diploid, systematic mutation set PMID:24360837
- GID11 (Gid11p): null, heterozygous diploid, systematic mutation set PMID:14718172
- AIM10 (putative proline--tRNA ligase AIM10): null, heterozygous diploid, systematic mutation set PMID:14718172
- YLR297W (uncharacterized protein): null, heterozygous diploid, systematic mutation set PMID:24360837
- GYP1 (GTPase-activating protein GYP1): null, heterozygous diploid, systematic mutation set PMID:14718172; null, homozygous diploid, systematic mutation set PMID:24360837
- HEM3 (hydroxymethylbilane synthase): null, heterozygous diploid, systematic mutation set PMID:24360837
- SCD5 (Scd5p): null, heterozygous diploid, systematic mutation set PMID:14718172
- CWC27 (putative peptidylprolyl isomerase CWC27): null, heterozygous diploid, systematic mutation set PMID:14718172
- HXT12 (pseudo): null, homozygous diploid, systematic mutation set PMID:24360837
- PDR1 (drug-responsive transcription factor PDR1): null, heterozygous diploid, systematic mutation set PMID:14718172; null, heterozygous diploid, systematic mutation set PMID:24360837
- YPP1 (Ypp1p): null, heterozygous diploid, systematic mutation set PMID:14718172
- YPR089W (uncharacterized protein): null, homozygous diploid, systematic mutation set PMID:24360837
- TPO3 (spermine transporter): null, classical genetics PMID:24576949
- FAR8 (Far8p): null, heterozygous diploid, systematic mutation set PMID:14718172
- TRZ1 (tRNase Z): null, heterozygous diploid, systematic mutation set PMID:14718172
- PGS1 (CDP-diacylglycerol--glycerol-3-phosphate 3-phosphatidyltransferase): null, classical genetics PMID:17702459
- DIA2 (DNA-binding SCF ubiquitin ligase subunit DIA2): null, heterozygous diploid, systematic mutation set PMID:14718172
- MRS6 (GTPase-activating protein MRS6): null, heterozygous diploid, systematic mutation set PMID:14718172
- COX10 (protoheme IX farnesyltransferase): null, heterozygous diploid, systematic mutation set PMID:24360837
- NQM1 (sedoheptulose-7-phosphate:D-glyceraldehyde-3-phosphate transaldolase NQM1): null, heterozygous diploid, systematic mutation set PMID:14718172
- VMA3 (H(+)-transporting V0 sector ATPase subunit c): null, heterozygous diploid, systematic mutation set PMID:24360837
- HSL1 (protein kinase HSL1): null, heterozygous diploid, systematic mutation set PMID:14718172
- GCS1 (GTPase-activating protein GCS1): null, homozygous diploid, systematic mutation set PMID:24360837
- RPN4 (stress-regulated transcription factor RPN4): null, heterozygous diploid, systematic mutation set PMID:24360837
- UPC2 (Upc2p): null, heterozygous diploid, systematic mutation set PMID:24360837
- BSD2 (Bsd2p): null, heterozygous diploid, systematic mutation set PMID:24360837
- ARG4 (argininosuccinate lyase ARG4): null, heterozygous diploid, systematic mutation set PMID:14718172
- MET14 (adenylyl-sulfate kinase): null, heterozygous diploid, systematic mutation set PMID:14718172
- KAP120 (karyopherin KAP120): null, heterozygous diploid, systematic mutation set PMID:24360837
- SET6 (Set6p): null, heterozygous diploid, systematic mutation set PMID:14718172; null, heterozygous diploid, systematic mutation set PMID:24360837
- NRS1 (Nrs1p): null, heterozygous diploid, systematic mutation set PMID:14718172
- ULP1 (SUMO protease ULP1): null, heterozygous diploid, systematic mutation set PMID:14718172
- TRS23 (TRAPP subunit TRS23): null, heterozygous diploid, systematic mutation set PMID:14718172
- PDR17 (phosphatidylinositol transporter): null, homozygous diploid, systematic mutation set PMID:24360837
- FBP1 (fructose 1,6-bisphosphate 1-phosphatase): null, heterozygous diploid, systematic mutation set PMID:14718172
- HYR1 (peroxiredoxin HYR1): null, heterozygous diploid, systematic mutation set PMID:14718172
- YGL024W: null, heterozygous diploid, systematic mutation set PMID:14718172; null, heterozygous diploid, systematic mutation set PMID:24360837
- RPL7A (60S ribosomal protein uL30 RPL7A): null, heterozygous diploid, systematic mutation set PMID:14718172
- MIL1 (Mil1p): null, homozygous diploid, systematic mutation set PMID:24360837
- CHL1 (DNA helicase): null, heterozygous diploid, systematic mutation set PMID:14718172
- MCM2 (MCM DNA helicase complex subunit MCM2): null, heterozygous diploid, systematic mutation set PMID:14718172
- MFA1 (mating pheromone a): null, heterozygous diploid, systematic mutation set PMID:24360837
- SYH1 (Syh1p): null, heterozygous diploid, systematic mutation set PMID:14718172
- YDR467C: null, heterozygous diploid, systematic mutation set PMID:24360837
- MED4 (Med4p): null, heterozygous diploid, systematic mutation set PMID:14718172
- SPT7 (SAGA histone acetyltransferase complex subunit SPT7): null, heterozygous diploid, systematic mutation set PMID:24360837
- YAP1802 (Yap1802p): null, heterozygous diploid, systematic mutation set PMID:14718172
- ERG11 (sterol 14-demethylase): null, heterozygous diploid, systematic mutation set PMID:14718172; reduction of function, classical genetics, zone of inhibition around a drug-soaked disk is larger than that of wild type PMID:18622397; null, heterozygous diploid, systematic mutation set PMID:24360837
- YOR333C: null, heterozygous diploid, systematic mutation set PMID:24360837
- NDT80 (transcription factor NDT80): null, heterozygous diploid, systematic mutation set PMID:14718172
- YOR366W: null, heterozygous diploid, systematic mutation set PMID:24360837
- YPK1 (serine/threonine protein kinase YPK1): null, heterozygous diploid, systematic mutation set PMID:14718172
- PRE6 (proteasome core particle subunit alpha 4): null, heterozygous diploid, systematic mutation set PMID:14718172
- SKO1 (Sko1p): null, heterozygous diploid, systematic mutation set PMID:14718172
- UBI4 (ubiquitin): null, heterozygous diploid, systematic mutation set PMID:14718172
- YVH1 (tyrosine protein phosphatase YVH1): null, heterozygous diploid, systematic mutation set PMID:14718172
- YDR271C: null, heterozygous diploid, systematic mutation set PMID:24360837
- VPS30 (beclin 1): null, heterozygous diploid, systematic mutation set PMID:14718172; null, heterozygous diploid, systematic mutation set PMID:24360837
- DAP1 (Dap1p): null, homozygous diploid, systematic mutation set PMID:24360837

Phenotype: resistance to chemicals: decreased (clotrimazole)
Parent terms: is a resistance to chemicals: decreased
